# ZBTB14 (zinc finger and BTB domain containing 14)

Organism: Homo sapiens
Source: ChEA3 tissue library, liver
Content: genes co-expressed with the factor in samples of this tissue

Co-expressed genes (300):
CRBN, MAPRE2, RAB37, CD226, PRIMPOL, SKAP2, ITM2A, ARHGDIB, C6orf62, PCNP, CCL5, MBNL1, SH3BGRL, MPL, CEP44, CXCR2P1, PIP4K2A, GGTA1P, CNST, FYB1, KIF2A, CFAP161, SLA2, NIPSNAP3B, IRAG2,
CATSPER1, TTC33, VAMP7, TRAPPC2, MAP3K7CL, CCT6A2P, RGS10, HACD4, ACRBP, PF4, ACCSL, SH3BGRL2, PLEKHA8P1, LSMEM1, AP000705.8, GRAP2, ABI1, PDE6H, TMEM40, CD28, CDC42SE2, CMTM5, ZFAND1, ALOX12, TREML1,
SCLT1, GP9, GUCY1B1, RP11-1180F24.1, RP11-578F21.9, PXT1, TSPAN2, YPEL5, F13A1, TNNC2, GP6, UBE2F, MAX, KCNA3, AP1S2, ZMYND12, GLYATL1P1, OR2L13, BEND2, WHAMMP2, PRKAR2B, PCGF5, PTCRA, RARRES2P4, ZNF271P,
SPX, SLC18A2, SHOC2, SELP, TRAPPC3L, EFHC2, STXBP3, DNM3, PCP2, MPIG6B, ZNF185, GNG11, RP11-628J14.1, EVI2A, FRMD3, MOB1A, SCFD2, RD3L, PTPN18, GP1BA, INKA1, NT5C3A, PPBPP2, TPT1P4, ANKRD55,
RGS6, SVIP, ZNF365, LY6G6F, METTL21EP, ENKUR, LIMS1, TBPL1, RAB33A, TMSB15A, TM6SF1, CCT6A3P, CAVIN2, CTD-3214H19.16, STMP1, LGALS12, LUC7L2, WIPF1, LDLRAP1, TRBV28, TRBV7-5, GNG8, CLK3P2, RP11-420K14.3, PRUNE1,
ATL1, RABGAP1L, PIP4P2, AC007906.1, RP3-370M22.8, RP11-142C4.5, AKAP19, PSTPIP2, RRM2P3, ASS1P1, RP11-420K14.2, MLH3, RP11-550F7.1, RP11-179A10.2, GP5, GMFG, MED12L, FAM30C, BANK1, AGBL5, NRGN, PCMTD1, ITGA2B, GLYATL1P2, LMOD3,
NT5C3AP1, P2RX1, OR2B6, KIFAP3, H1-6, WHAMMP3, GPR55, TRBV7-4, CLEC1B, TUBB1, RPL23AP37, H2AC6, FAM30B, PTP4A2P2, CYP2F2P, POC1B, PRR29, ARMC3, CCDC82, NAT8B, VN1R110P, RSPH14, BIN2, SAXO6, DYTN,
LYPLAL1, FAM81B, E2F6P4, GPR18, RSU1, TRPC2, DDX11L2, ZNF438, PLAAT1, RP11-142C4.4, SEC14L5, TMEM91, GSTA6P, LANCL3, SMIM5, MIR1199, GLYATL2, ING3, OR2B2, CMAHP, TRAPPC1, CARD16, CLEC12A, CPNE5, P2RY12,
CCDC175, MTURN, NT5M, DDX11L1, TRBV5-4, TLR5, TLK1, TUBA8, TXNL4B, LAT, LY6G5C, CEP20, ELOVL7, RP11-421K23.1, PPBP, CAPN11, B2M, BPIFB3, AF146191.1, RP11-798K23.5, DERA, MARCKSL1P2, DAMA-236L13.19, P2RY10, GSTM5,
FKBP1C, LINC02694, FERMT3, PF4V1, TEX9, ZGLP1, SNAP23, ROPN1L, CCDC7, C12orf76, STON2, PTGS1, GPSM3, M1AP, MMD, ARHGEF9, LY6G6D, SLC8A3, RP13-93L13.2, MFSD1, OST4, DAPP1, ARL6IP5, TRBV7-2, PGBD4P1,
SCGB1C2, RPA1, FTH1P20, ARHGAP18, RGS18, AC006509.7, SECISBP2, STAU2, PIK3CG, NCBP2L, RNF212B, GP1BB, AC006116.22, AL356053.1, UBXN11, RIOK3, PLA2G12A, UNC45B, SLFN14, DCK, NCOA4, MCEMP1, IPCEF1, CETN4P, LOXHD1,
DCLRE1A, JSRP1, GFI1B, FLI1, CAPZA2, HNRNPA1P40, PADI4, PRKCB, H3C10, CMTM2, ZMYM5, CELF2, DNAH12, MINDY1, PTGES3L, TMEM140, MIER1, SRSF8, ITGB3, CD40LG, ESAM, DIMT1, RCHY1, EGF, SSX2IP
